# serotonin uptake (GO:0051610)

Organism: Homo sapiens
Source: miEAA, GO Annotations indirect mature

microRNAs (157):
hsa-miR-106a-5p hsa-miR-106b-5p hsa-miR-1184 hsa-miR-1205 hsa-miR-1207-5p hsa-miR-1237-3p hsa-miR-124-3p hsa-miR-1264 hsa-miR-1272 hsa-miR-1273h-5p hsa-miR-130b-5p hsa-miR-1321 hsa-miR-1322 hsa-miR-1343-5p hsa-miR-135a-5p hsa-miR-141-5p hsa-miR-142-5p hsa-miR-147a hsa-miR-148b-3p hsa-miR-149-3p hsa-miR-150-5p hsa-miR-16-5p hsa-miR-17-3p hsa-miR-17-5p hsa-miR-1827
hsa-miR-183-5p hsa-miR-186-3p hsa-miR-193b-3p hsa-miR-20a-5p hsa-miR-20b-5p hsa-miR-23a-5p hsa-miR-23b-5p hsa-miR-24-3p hsa-miR-2467-3p hsa-miR-302a-3p hsa-miR-302b-3p hsa-miR-302c-3p hsa-miR-302d-3p hsa-miR-302e hsa-miR-30b-3p hsa-miR-30c-1-3p hsa-miR-30c-2-3p hsa-miR-31-5p hsa-miR-3122 hsa-miR-3130-3p hsa-miR-3150a-3p hsa-miR-3158-5p hsa-miR-3175 hsa-miR-335-5p hsa-miR-3678-3p
hsa-miR-3689a-3p hsa-miR-3689b-3p hsa-miR-3689c hsa-miR-372-3p hsa-miR-373-3p hsa-miR-383-3p hsa-miR-3913-5p hsa-miR-3929 hsa-miR-3934-5p hsa-miR-3940-5p hsa-miR-3941 hsa-miR-4275 hsa-miR-4287 hsa-miR-4291 hsa-miR-431-5p hsa-miR-4330 hsa-miR-4418 hsa-miR-4445-3p hsa-miR-4478 hsa-miR-4494 hsa-miR-4507 hsa-miR-450a-1-3p hsa-miR-452-3p hsa-miR-4639-3p hsa-miR-4639-5p
hsa-miR-4649-3p hsa-miR-466 hsa-miR-4672 hsa-miR-4685-3p hsa-miR-4687-5p hsa-miR-4691-5p hsa-miR-4722-5p hsa-miR-4728-5p hsa-miR-4731-5p hsa-miR-4736 hsa-miR-4739 hsa-miR-4742-5p hsa-miR-4753-3p hsa-miR-4756-5p hsa-miR-4763-3p hsa-miR-4768-3p hsa-miR-491-5p hsa-miR-499b-5p hsa-miR-5088-3p hsa-miR-5089-5p hsa-miR-509-3-5p hsa-miR-509-5p hsa-miR-512-3p hsa-miR-515-5p hsa-miR-519d-3p
hsa-miR-519d-5p hsa-miR-519e-5p hsa-miR-520a-3p hsa-miR-520b-3p hsa-miR-520c-3p hsa-miR-520d-3p hsa-miR-520e-3p hsa-miR-520g-3p hsa-miR-520h hsa-miR-526b-3p hsa-miR-544a hsa-miR-545-3p hsa-miR-548al hsa-miR-552-3p hsa-miR-5589-5p hsa-miR-5590-3p hsa-miR-5695 hsa-miR-5702 hsa-miR-619-5p hsa-miR-6504-3p hsa-miR-6506-5p hsa-miR-6507-3p hsa-miR-6507-5p hsa-miR-6513-5p hsa-miR-665
hsa-miR-6749-3p hsa-miR-6756-5p hsa-miR-6763-5p hsa-miR-6766-5p hsa-miR-6768-5p hsa-miR-6779-5p hsa-miR-6780a-5p hsa-miR-6785-5p hsa-miR-6788-5p hsa-miR-6792-3p hsa-miR-6799-5p hsa-miR-6808-5p hsa-miR-6825-5p hsa-miR-6839-3p hsa-miR-6856-3p hsa-miR-6875-3p hsa-miR-6878-5p hsa-miR-6883-5p hsa-miR-6890-3p hsa-miR-6893-5p hsa-miR-7106-5p hsa-miR-7150 hsa-miR-7151-3p hsa-miR-7156-3p hsa-miR-7160-5p
hsa-miR-887-5p hsa-miR-9-5p hsa-miR-92a-2-5p hsa-miR-93-5p hsa-miR-937-5p hsa-miR-939-5p hsa-miR-940
